Organism: Candida tropicalis MYA-3404
Source: Gene Ontology annotations
Aspect: molecular function
Evidence codes: IEA electronic annotation

Genes annotated directly (1):
- PCK1: enables, IEA

GO term: phosphoenolpyruvate carboxykinase activity
Catalysis of the reaction: phosphate + oxaloacetate = phosphoenolpyruvate + CO2 + other reaction products.
Identifier: GO:0004611
Parent terms: is a carboxy-lyase activity
Child terms with annotated genes: phosphoenolpyruvate carboxykinase (ATP) activity (1)
